GO term: monoatomic ion transmembrane transport
Species: Aspergillus nidulans FGSC A4
Database: Gene Ontology annotations
Description: A process in which a monoatomic ion is transported across a membrane. Monatomic ions (also called simple ions) are ions consisting of exactly one atom.
Identifier: GO:0034220
Synonyms: ion membrane transport; transmembrane ion transport
Parent terms: is a monoatomic ion transport; is a transmembrane transport
Child terms with annotated genes: monoatomic cation transmembrane transport (244); monoatomic anion transmembrane transport (9)
Aspect: biological process
Evidence codes: IBA biological aspect of ancestor; IEA electronic annotation

Genes annotated directly (2):
- ANIA_10445 (sideroflexin family transporter): involved in, IEA
- ANIA_05880 (H(+)-transporting V1 sector ATPase subunit F): involved in, IEA

Genes annotated directly: involved in, IBA (4):
- ANIA_01628 (Na(+)-exporting P-type ATPase enaB)
- ANIA_02823 (uncharacterized protein)
- ANIA_06642 (Na(+)-exporting P-type ATPase enaA)
- ANIA_10982 (putative potassium/sodium P-type ATPase)

Further genes annotated to more specific terms (248):
ANIA_00042, ANIA_00110, ANIA_00229, ANIA_00233, ANIA_00250, ANIA_00318, ANIA_00357, ANIA_00471, ANIA_00501, ANIA_00713, ANIA_00924, ANIA_00938, ANIA_00943, ANIA_01022, ANIA_01076, ANIA_01109, ANIA_01133, ANIA_01195, ANIA_01211, ANIA_01276, ANIA_01290, ANIA_01523, ANIA_01577, ANIA_01795, ANIA_01797,
ANIA_01830, ANIA_01865, ANIA_01889, ANIA_01920, ANIA_02132, ANIA_02218, ANIA_02251, ANIA_02288, ANIA_02308, ANIA_02315, ANIA_02414, ANIA_02466, ANIA_02475, ANIA_02544, ANIA_02584, ANIA_02585, ANIA_02601, ANIA_02614, ANIA_02665, ANIA_02730, ANIA_02814, ANIA_02827, ANIA_02880, ANIA_02934, ANIA_02947,
ANIA_02958, ANIA_02974, ANIA_02977, ANIA_03088, ANIA_03115, ANIA_03117, ANIA_03168, ANIA_03199, ANIA_03204, ANIA_03209, ANIA_03220, ANIA_03223, ANIA_03231, ANIA_03233, ANIA_03261, ANIA_03357, ANIA_03498, ANIA_03515, ANIA_03681, ANIA_03781, ANIA_03813, ANIA_03836, ANIA_03990, ANIA_04131, ANIA_04148,
ANIA_04150, ANIA_04266, ANIA_04277, ANIA_04288, ANIA_04297, ANIA_04402, ANIA_04478, ANIA_04508, ANIA_04510, ANIA_04590, ANIA_04621, ANIA_04630, ANIA_04718, ANIA_04814, ANIA_04859, ANIA_04990, ANIA_05029, ANIA_05035, ANIA_05049, ANIA_05050, ANIA_05067, ANIA_05083, ANIA_05088, ANIA_05104, ANIA_05167,
ANIA_05187, ANIA_05263, ANIA_05304, ANIA_05347, ANIA_05367, ANIA_05551, ANIA_05606, ANIA_05629, ANIA_05633, ANIA_05636, ANIA_05734, ANIA_05743, ANIA_05821, ANIA_05856, ANIA_05860, ANIA_05917, ANIA_06053, ANIA_06071, ANIA_06077, ANIA_06098, ANIA_06107, ANIA_06115, ANIA_06127, ANIA_06232, ANIA_06255,
ANIA_06299, ANIA_06311, ANIA_06387, ANIA_06412, ANIA_06454, ANIA_06631, ANIA_06669, ANIA_06690, ANIA_06805, ANIA_06811, ANIA_06831, ANIA_06834, ANIA_06845, ANIA_06848, ANIA_06909, ANIA_06923, ANIA_06940, ANIA_06986, ANIA_07067, ANIA_07088, ANIA_07097, ANIA_07119, ANIA_07173, ANIA_07250, ANIA_07344,
ANIA_07351, ANIA_07510, ANIA_07571, ANIA_07603, ANIA_07667, ANIA_07673, ANIA_07826, ANIA_07866, ANIA_07938, ANIA_08021, ANIA_08022, ANIA_08029, ANIA_08069, ANIA_08084, ANIA_08100, ANIA_08112, ANIA_08130, ANIA_08219, ANIA_08347, ANIA_08394, ANIA_08400, ANIA_08448, ANIA_08464, ANIA_08467, ANIA_08737,
ANIA_08791, ANIA_08842, ANIA_08864, ANIA_08889, ANIA_08956, ANIA_08966, ANIA_08972, ANIA_09107, ANIA_09146, ANIA_09169, ANIA_09173, ANIA_09184, ANIA_09295, ANIA_09472, ANIA_10056, ANIA_10136, ANIA_10155, ANIA_10203, ANIA_10229, ANIA_10235, ANIA_10250, ANIA_10305, ANIA_10343, ANIA_10626, ANIA_10658,
ANIA_10876, ANIA_10891, ANIA_11011, ANIA_11029, ANIA_11037, ANIA_11107, ANIA_11138, ANIA_11251, ANIA_11303, ANIA_11332, ANIA_11347, ANIA_11444, ANID_20000, ANID_20001, ANID_20002, ANID_20004, ANID_20005, ANID_20007, ANID_20008, ANID_20010, ANID_20011, ANID_20012, ANID_20014, ANID_20017, ANID_20018,
ANID_20019, atm1, atp4, atp8, atp9, cch1, ctpA, fmqE, hmt1, hxt8, mfsA, mrsA, pmcA, pmcB, pmcC, pmr1, qutD, rip1, yvc1, zrfA, zrfB, zrfC, zrfD
